Organism: Arabidopsis thaliana
Source: Gene Ontology annotations
Aspect: molecular function
Evidence codes: IBA biological aspect of ancestor; IDA direct assay; IEA electronic annotation

Genes annotated directly (1):
- DCP2 (decapping 2): enables, IDA PMID:17485080; IDA PMID:18025047; IEA; IBA

Shown not to apply (1):
- DCP1 (decapping 1): enables, IDA PMID:17485080

GO term: 5'-(N(7)-methylguanosine 5'-triphospho)-[mRNA] hydrolase activity
Catalysis of the reaction: a 5'-end (N7-methyl 5'-triphosphoguanosine)-ribonucleoside in mRNA + H2O = a 5'-end phospho-ribonucleoside in mRNA + N7-methyl-GDP + H+.
Identifier: GO:0140933
Synonyms: m(7)GpppN-mRNA hydrolase activity
Parent terms: is a pyrophosphatase activity
